# TG(16:0/20:0/20:2n6)

Organism: Homo sapiens
Source: Harmonizome dataset HMDB Metabolites of Enzymes
Set type: metabolite
Association: protein-metabolite associations by manual literature curation
Measurement: association by literature curation

Genes (34):
- APOA5 (apolipoprotein A5)
- LIPG (lipase G, endothelial type)
- CETP (cholesteryl ester transfer protein)
- PNPLA3 (patatin like domain 3, 1-acylglycerol-3-phosphate O-acyltransferase)
- PNPLA4 (patatin like domain 4, phospholipase and triacylglycerol lipase)
- MGLL (monoglyceride lipase)
- MOGAT2 (monoacylglycerol O-acyltransferase 2)
- APOC3 (apolipoprotein C3)
- LIPA (lipase A, lysosomal acid type)
- APOB (apolipoprotein B)
- APOE (apolipoprotein E)
- LIPC (lipase C, hepatic type)
- APOA4 (apolipoprotein A4)
- CEL (carboxyl ester lipase)
- CPT1B (carnitine palmitoyltransferase 1B)
- PNLIPRP1 (pancreatic lipase related protein 1)
- MOGAT3 (monoacylglycerol O-acyltransferase 3)
- PNLIP (pancreatic lipase)
- PLB1 (phospholipase B1)
- PNLIPRP2 (pancreatic lipase related protein 2 (gene/pseudogene))
- DGAT2 (diacylglycerol O-acyltransferase 2)
- CPT2 (carnitine palmitoyltransferase 2)
- SLC27A1 (solute carrier family 27 member 1)
- P4HB (prolyl 4-hydroxylase subunit beta)
- LIPF (lipase F, gastric type)
- APOA1 (apolipoprotein A1)
- MOGAT1 (monoacylglycerol O-acyltransferase 1)
- MTTP (microsomal triglyceride transfer protein)
- DGAT1 (diacylglycerol O-acyltransferase 1)
- LPL (lipoprotein lipase)
- CES1 (carboxylesterase 1)
- CD36 (CD36 molecule (CD36 blood group))
- CPT1A (carnitine palmitoyltransferase 1A)
- LIPE (lipase E, hormone sensitive type)

Link: http://www.hmdb.ca/metabolites/HMDB43956
